# neuroectodermal neoplasm

Organism: Homo sapiens
Source: Harmonizome dataset GWASdb SNP-Phenotype Associations
Set type: phenotype
Association: gene-phenotype associations by manual GWAS curation
Measurement: genetic association by data aggregation from genome-wide association and other genetic association studies

A neoplasm arising in the neuroectoderm, the portion of the ectoderm of the early embryo that gives rise to the central and peripheral nervous systems, including some glial cells. (Human Phenotype Ontology, HP_0030061)

Genes (159):
BARD1, TERT, CASC15, LMO1, CDKN2B-AS1, CDKN2B, SLC25A24, RTEL1, HACE1, PHLDB1, LRP1B, HSD17B12, KIF26B, DGKI, SHANK2, MGMT, LIN28B, SMYD3, SLC24A3, SLC35A3, EGFR, DBT, RSRC1, TRAF5, CPZ,
XPO4, DDX4, ACOT11, SSBP2, IKZF1, PLA2G4A, MIR205HG, CALCOCO2, KAZN, IL31RA, DNAH7, LRRC69, TIAM1, ABCA12, USP10, APBA2, KAT2B, LINC00189, DCC, ABCC1, SVBP, FARP1, CACNA1C, RLF, MORC3,
OGFRL1, FRMD8, PCSK6, IQSEC3, ITPR2, STIM2, PLD5, SLC39A10, MAN1B1, SHROOM3, LOC146513, ZMYND15, TTYH1, SLC71A1, LOC100507195, DRD1, TRMT13, SPHKAP, BTNL2, JARID2, STK4, ALKBH6, PEX14, SASS6, DOCK1,
RPRD2, CLIP3, NXPH1, SRGAP1, NR5A2, SKIC2, PNLIP, SCARB1, SLC22A4, GLCCI1, PTPRO, PAQR5, GPA33, ADARB2, AIFM2, SP100, ATF6, NRSN1, NKAIN3, UGT1A10, GTSF1, RNF168, IRF4, FAM13A, DPH6,
TOX, MRPL23, FOXP1, SH3YL1, ARHGEF10, OR2M7, ABCC13, SLC67A1-AS, MAMDC2, LOC285768, LEPR, DDAH1, SDK1, KCTD10, MED13L, PPA2, PARD3B, KCNK10, MMAB, ANKAR, SLC38A9, UBE3B, ARHGAP26, DLG2, PRKN,
GNAI1, NUDT3, PITPNM3, DOCK5, CDH23, TTLL6, TMEM222, CEP128, SFTA3, DAB1, PKHD1, PMS1, VWA3B, DLGAP1, GABRB1, AADACL3, SRBD1, PLSCR3, ARID1A, INSC, MSRA, EXT1, SPP2, LOXHD1, MARCHF1,
MTHFR, SLIT3, MVK, MROH2A, RAI1, MTUS1, ADGRB3, SASH1, ONECUT2

Link: http://jjwanglab.org/gwasdb/gwasdb2/gwasdb2/go_trait/HP:0030061
